Organism: Caenorhabditis elegans
Source: Gene Ontology annotations
Aspect: biological process
Evidence codes: IBA biological aspect of ancestor; IEA electronic annotation; IGI genetic interaction; IMP mutant phenotype; TAS traceable author statement

Genes annotated directly (15):
- mab-5 (Homeobox protein mab-5): involved in, IGI with lin-39 PMID:9486792; IMP PMID:9486792; IBA; IEA
- lin-22 (Helix-loop-helix protein lin-22): involved in, IMP PMID:9247331; IBA
- egl-5 (Homeobox protein egl-5): involved in, IMP PMID:10049576; IMP PMID:1879361; IMP PMID:8101474; IBA
- sop-2 (Polycomb protein sop-2;SAM domain-containing protein): involved in, IGI with sor-3 PMID:17215367
- pry-1 (Axin-like protein pry-1): involved in, IMP PMID:9486792
- vab-3 (Paired box protein 6 homolog): involved in, IMP PMID:7659160
- ham-1 (Stork-head box protein ham-1): involved in, IMP PMID:29668718
- nob-1 (Homeobox protein nob-1): involved in, IMP PMID:10781051
- ceh-20 (Homeobox protein ceh-20): involved in, TAS PMID:11060243
- sor-3 (Sop-2-related protein 3): involved in, IGI with sop-2 PMID:17215367; IMP PMID:17215367
- uba-2 (SUMO-activating enzyme subunit uba-2): involved in, IGI with aos-1 PMID:15107848
- lin-39 (Homeobox protein lin-39): involved in, IMP PMID:8101474; IMP PMID:9486792; IBA; IEA
- ubc-9 (SUMO-conjugating enzyme UBC9): involved in, IMP PMID:15107848
- lat-1 (Latrophilin-like protein 1): involved in, IMP PMID:19853563
- ref-2 (Zinc finger transcription factor ref-2): involved in, IMP (happens during WBls:0000102) PMID:35660370

Genes annotated directly: involved in, IBA (4):
hlh-25 hlh-26 hlh-27 ref-1

Further genes annotated to more specific terms (49):
- par-1 (Serine/threonine-protein kinase par-1)
- lit-1 (Serine/threonine kinase NLK)
- nmy-2 (Myosin-11)
- pptr-2 (Serine/threonine protein phosphatase 2A regulatory subunit)
- ubq-2 (Ubiquitin)
- meg-4 (J domain-containing protein)
- cdk-1 (Cyclin-dependent kinase 1)
- pptr-1 (Serine/threonine-protein phosphatase 2A regulatory subunit pptr-1)
- nop-1 (Pseudocleavage protein nop-1)
- usp-46 (Ubiquitin carboxyl-terminal hydrolase 46)
- pam-1 (Puromycin-sensitive aminopeptidase)
- apc-1 (Anaphase-promoting complex subunit 1)
- cyb-2.2 (Cyclin N-terminal domain-containing protein)
- emb-30 (Abnormal embryogenesis protein 30)
- apx-1 (Anterior pharynx in excess protein 1;Delta-like protein;EGF-like domain-containing protein)
- tag-250 (Putative protein tag-250)
- mat-1 (Cell division cycle protein 27 homolog)
- wrm-1 (Armadillo repeat-containing protein wrm-1)
- T05H10.1 (Ubiquitin carboxyl-terminal hydrolase 47)
- par-3 (PDZ domain-containing protein;Partitioning defective protein 3)
- mbk-2 (Dual specificity tyrosine-phosphorylation-regulated kinase mbk-2)
- ekl-1 (Tudor domain-containing protein)
- src-1 (Tyrosine protein-kinase src-1)
- kri-1 (FERM domain-containing protein)
- rbx-1 (RING-box protein 1)
- mat-3 (Cell division cycle protein 23 homolog)
- cwn-2 (Protein Wnt-2)
- meg-1 (Protein meg-1)
- zyg-11 (Early embryogenesis protein zyg-11)
- npp-10 (Nuclear pore complex protein Nup98)
- sep-1 (Separin homolog sep-1)
- meg-3 (uncharacterized protein)
- par-6 (Partitioning defective protein 6)
- drh-3 (Helicase ATP-binding domain-containing protein)
- elc-1 (Elongin-C)
- emb-27 (Cell division cycle protein 16 homolog)
- par-5 (14-3-3 domain-containing protein;14-3-3-like protein 1)
- cul-2 (Cullin-2)
- fzy-1 (WD repeat-containing protein fzy-1)
- elli-1 (Enlarged germline granules protein 1)
- meg-2 (Protein meg-2)
- sir-2.4 (NAD-dependent protein deacetylase sir-2.4)
- pod-2 (acetyl-CoA carboxylase;biotin carboxylase)
- cyb-2.1 (G2/mitotic-specific cyclin-B)
- ego-1 (RNA-directed RNA polymerase)
- csr-1 (Piwi domain-containing protein)
- pgl-1 (Guanyl-specific ribonuclease pgl-1)
- math-33 (Ubiquitin carboxyl-terminal hydrolase 7)
- lin-18 (Inactive tyrosine-protein kinase RYK)

GO term: anterior/posterior pattern specification
The regionalization process in which specific areas of cell differentiation are determined along the anterior-posterior axis. The anterior-posterior axis is defined by a line that runs from the head or mouth of an organism to the tail or opposite end of the organism.
Identifier: GO:0009952
Parent terms: is a regionalization
Child terms with annotated genes: anterior/posterior axis specification (50)
